microRNA set: DNA binding (GO:0003677)
Species: Arabidopsis thaliana
Database: miEAA, GO Annotations indirect mature

microRNAs (4):
- ath-miR156f-5p
- ath-miR156a-5p
- ath-miR157a-5p
- ath-miR172b-3p
